Experiment (factor, PMID, method, cell type, species): NR0B1 18358816 CHIPCHIP MESC MOUSE
Species: Mus musculus (genes given as human orthologs)
Database: ChEA3, literature ChIP-seq library
Content: genes bound by the factor in one published ChIP-seq study

Putative targets (1385):
A2M, AARD, AARS2, ABCB8, ABCC5, ABCG1, ABCG2, ABHD11, ABHD3, ACADM, ACADS, ACKR3, ACKR5, ACO1, ACO2, ACP5, ACP6, ACTB, ACTG1, ACTR6, ACTRT3, ACYP2, ADAM19, ADAMTS4, ADCY1,
ADCY4, ADGRA2, ADGRE5, ADGRG1, ADIPOR2, ADPGK, ADRA2A, AFMID, AGER, AGPAT1, AGTRAP, AHDC1, AK1, AKAP1, AKAP12, AKAP8, ALDH1B1, ALDH1L1, ALG13, ALKBH7, AMACR, AMDHD2, AMPD3, AMT, ANKMY2,
ANKRD10, ANKRD37, ANKRD39, ANKRD52, ANKRD6, ANKRD9, ANO6, ANP32A, AP1G2, AP1S1, APOA2, APOBEC1, APOC1, APOE, AQP3, AQP5, ARF1, ARHGAP12, ARHGAP22, ARHGAP9, ARHGEF19, ARL15, ARL5B, ARL6IP5, ARMCX1,
ARRB1, ARSA, ARV1, ASAP3, ASB16, ASH2L, ASIC4, ASNS, ASPM, ASS1, ASXL1, ATCAY, ATG10, ATG9B, ATN1, ATOH1, ATP10D, ATP11B, ATP1A1, ATP1A3, ATP1B1, ATP2A2, ATP5F1A, ATP5F1B, ATP5F1C,
ATP5F1E, ATP5MC1, ATP5MC3, ATP5MG, ATP5PF, ATP5PO, ATP6V0B, ATP6V0C, ATPAF1, ATXN7L2, AVPI1, B3GNT7, B4GALT6, BAIAP2, BAK1, BANP, BASP1, BAZ2A, BCAM, BCAT2, BCL11B, BCL3, BCL9L, BDKRB1, BDNF,
BECN1, BEST3, BHLHE40, BIRC2, BLVRA, BMF, BMP4, BNIP1, BRD2, BRF1, BRWD1, BSDC1, BTF3L4, BTG2, BZW2, C1QA, C1QC, C1QL1, C1QTNF5, C1QTNF6, CABLES2, CABP1, CABYR, CACNB1, CALCOCO2,
CALR, CALU, CAMK2G, CAMK2N1, CAPNS1, CASP3, CASQ2, CAVIN1, CAVIN3, CBX1, CBX7, CCDC127, CCDC38, CCDC57, CCDC60, CCDC68, CCDC85A, CCDC87, CCDC93, CCHCR1, CCKAR, CCN1, CCN2, CCNE1, CCNT2,
CCR6, CCT4, CD164, CD180, CD37, CD38, CD55, CD81, CDC25A, CDC34, CDC42EP3, CDC42EP4, CDC45, CDC7, CDCA3, CDH1, CDH24, CDH3, CDK2AP2, CDK5R2, CDK5RAP1, CDK6, CDKL3, CDKN1A, CDKN1B,
CDNF, CDX1, CEND1, CEP70, CEPT1, CERKL, CERS6, CFAP100, CFC1, CFP, CHD9, CHPT1, CHRM4, CHRNA4, CIAO3, CIDEC, CITED2, CKB, CKMT1A, CKS2, CLCF1, CLPS, CLTC, CMAS, CMKLR2,
CMTM1, CNGA1, CNN3, CNTN2, COBL, COBLL1, COL4A2, COMT, COMTD1, COQ5, CORO2B, COX10, COX5A, COX5B, COX6C, CPLX1, CPT1A, CRABP2, CREB3, CRIPTO, CRISPLD2, CRK, CRKL, CSRNP1, CSRP1,
CST3, CTBP2, CTDSP1, CTNNA1, CTSB, CTSF, CX3CL1, CXCL14, CXCR4, CYP2S1, DALRD3, DBF4, DCLK2, DCUN1D3, DDAH1, DDAH2, DDIT3, DDIT4, DDIT4L, DDX54, DEDD, DEDD2, DENND2B, DENND2C, DGCR8,
DGKE, DGKZ, DHCR24, DHCR7, DHRS3, DHX35, DIDO1, DISC1, DIXDC1, DLGAP3, DLL1, DLL4, DNAI7, DNAJC4, DNER, DNMT3A, DOCK1, DPH2, DPH3, DPPA3, DPYS, DPYSL2, DPYSL4, DRAM2, DRC9,
DST, DUSP1, DUSP12, DUSP3, DUSP4, DUSP6, DYNC2I2, DYRK3, DZIP1, E2F2, E2F4, EBF2, ECHDC2, ECT2, EDN1, EDN2, EFNB3, EHD1, EIF1, EIF3L, EIF4E, EIF4EBP3, ELAVL2, ELL3, ELMO1,
ELMOD3, ELOVL6, EMB, EMC8, EMG1, EMILIN1, ENAH, ENC1, ENO1, ENPP3, ENPP4, ENPP7, ENSA, ENTPD5, EPHA10, EPHA2, EPHA4, EPHB2, EPHB3, EPHB4, EPHX2, EPHX3, EPS8L2, ERAS, ERO1A,
ERP44, ESRP1, ESRRA, ETFA, ETFDH, ETFRF1, ETV4, ETV5, EVA1A, EVL, EVX1, EXOC3L1, EYA1, EZH1, F13B, FAAH, FABP3, FAHD1, FASTKD1, FASTKD5, FBLN1, FBN2, FBXL15, FBXL19, FBXL6,
FBXO15, FBXO2, FBXO27, FBXO31, FBXO39, FBXO42, FBXO44, FBXO6, FCHSD2, FEM1B, FGF1, FGF18, FGF4, FGF5, FGFBP1, FGR, FLCN, FLNB, FLRT3, FLT3, FMNL1, FN1, FOLR1, FOS, FOXA1,
FOXD3, FOXH1, FOXM1, FOXO1, FRAT1, FREM2, FRS2, FSCN1, FTSJ1, FTSJ3, FUBP3, FUNDC1, FXYD2, FYRD1, FZD10, G0S2, GABBR1, GABPA, GAD1, GAD2, GADD45G, GALT, GAPDH, GATA6, GATAD2A,
GATD1, GBP1, GBP5, GBX2, GCAT, GCN1, GDAP1L1, GDF3, GEMIN4, GFER, GGT1, GHDC, GIPC2, GJB3, GJB4, GJB5, GLI1, GLIS2, GLRX2, GLUL, GMFG, GMNN, GNA11, GNA12, GNA13,
GNPNAT1, GOLM1, GOT1, GOT2, GPA33, GPC4, GPD1, GPR12, GPR139, GPR152, GPRC5A, GPSM3, GRAMD2A, GRHL3, GRK3, GRN, GRPEL1, GRSF1, GRTP1, GSC, GSE1, GSTA2, GSTA4, GSTT2, GTF2I,
GTPBP4, GUCA2A, GYS1, GZMM, H1-0, H1-1, H2AC25, H2AX, H2BC26, H3C1, H3C11, H4C1, HADH, HADHA, HADHB, HAGH, HAND1, HAS3, HAUS1, HCK, HCST, HDAC7, HELLS, HEMK2, HES1,
HES3, HESX1, HEXB, HEXIM1, HHAT, HINFP, HIVEP1, HIVEP3, HK3, HLF, HMG20B, HMGA1, HMGCR, HMMR, HMX3, HNRNPDL, HNRNPH1, HOOK2, HOXA11, HOXA2, HOXA9, HOXB13, HOXB4, HOXC10, HOXC12,
HPDL, HS3ST3B1, HS6ST1, HS6ST2, HSD17B11, HSP90AB1, HSPA12A, HSPA14, HSPA2, HSPA5, HYAL1, HYAL3, ICAM1, ICMT, ID1, ID2, ID3, IDH1, IDUA, IFITM1, IFITM2, IFITM5, IGF2BP3, IGF2R, IGFBP2,
IL10, IL6ST, IMPA2, INHA, INTS3, INVS, IP6K1, IRAG2, IRF6, IRF9, IRX4, ISCA1, ISL1, ISLR2, ITGAV, ITPK1, ITPKA, JADE2, JAGN1, JAK3, JAKMIP1, JARID2, JUNB, KANK4, KAT2A,
KAT7, KATNAL1, KCNF1, KCNH2, KCNH3, KCNH7, KCNN1, KCNS2, KCNS3, KCNU1, KDM2B, KDM5B, KHDRBS3, KIF18A, KIFC1, KIFC3, KIN, KIRREL2, KISS1, KIT, KLF2, KLF9, KLHDC7A, KLHL21, KLK1,
KLK15, KMO, KMT5C, KRT17, KRT222, KYAT1, KYAT3, LAMA1, LAMC2, LAPTM5, LASP1, LDB1, LDHB, LEFTY1, LEFTY2, LETMD1, LGR6, LHX5, LIFR, LIPH, LMAN2, LMBR1, LMBRD2, LMLN, LPAR4,
LPIN1, LPP, LRPPRC, LRRC2, LRRC34, LRRN2, LRRTM3, LY6G6C, LY6G6D, LY6G6E, LY75, LYPLA1, LYRM1, MACO1, MAFB, MAG, MAGI1, MAGI3, MALL, MAN1B1, MAP1LC3B, MAP2K3, MAPK4, MAPKAPK2, MASP2,
MAT2A, MAX, MB, MBOAT7, MBP, MBTPS2, MCL1, MECOM, MED19, MEF2D, MEN1, MEOX1, MESD, METTL15, METTL17, MEX3C, MFRP, MGAT3, MGRN1, MGST3, MIB2, MIDN, MIEF2, MKRN1, MLLT11,
MLLT6, MLXIPL, MME, MMP11, MMP14, MMP9, MOB4, MOBP, MOCOS, MOV10, MPC1, MPST, MPZ, MPZL1, MRAS, MREG, MRM1, MRPL37, MRPL52, MRPS12, MRPS23, MSC, MSH6, MSI2, MSMO1,
MSRA, MSRB2, MSX2, MT1A, MT3, MTMR12, MTNR1A, MTRF1L, MTSS1, MTUS1, MVP, MYBL2, MYBPH, MYCN, MYH14, MYH9, MYL11, MYL7, MYNN, MYO5A, MYO7B, MZF1, NAA80, NACA, NACC2,
NADK, NADSYN1, NANOG, NANOS3, NAV1, NBL1, NCEH1, NCK2, NCOR2, NDC1, NDOR1, NDRG4, NDST1, NDUFA12, NDUFB4, NDUFB6, NDUFS2, NDUFS7, NDUFV2, NECTIN1, NECTIN3, NEFL, NEK2, NELFA, NET1,
NEUROD1, NEUROG1, NEUROG2, NFATC3, NFATC4, NFE2L2, NFIB, NFKBIA, NIBAN1, NID2, NKG7, NKIRAS2, NKX2-2, NKX2-3, NMT2, NOCT, NODAL, NOLC1, NOSTRIN, NOTCH1, NOTCH3, NOTCH4, NOXO1, NPHP4, NPTX2,
NR0B1, NR2E3, NRG4, NRP1, NRSN1, NRSN2, NSUN4, NSUN6, NT5DC3, NTN1, NUCKS1, NUDT19, NUDT4, NUFIP2, NUMBL, NUP50, NXPH3, OAS2, OAT, OAZ2, OCEL1, OGDH, OGT, OLFML2A, OLIG2,
ONECUT1, OPLAH, OPTC, OSR2, OTOP1, OTX2, OXNAD1, OXT, PABPC4, PADI2, PAFAH1B3, PAFAH2, PAICS, PAK1IP1, PAK4, PANK1, PAQR4, PARK7, PARP1, PARP16, PARP6, PARVB, PAX6, PBX2, PBXIP1,
PCCB, PCDH1, PCDH8, PCDHB12, PCDHB13, PCDHGC4, PCDHGC5, PCGF1, PCOLCE, PDCL3, PDE6A, PDGFA, PDGFB, PDGFC, PDGFRB, PDHB, PDIA5, PDIK1L, PDK1, PDLIM1, PDLIM4, PDPK1, PDPN, PDXK, PEF1,
PER2, PEX2, PEX5, PFKP, PGAM1, PGAP6, PGK1, PGLS, PGLYRP1, PGM2, PHACTR1, PHC1, PHF5A, PHTF2, PHYH, PICK1, PIGQ, PIGV, PIGW, PIKFYVE, PIM1, PIP4K2A, PIP5K1C, PIPOX, PITPNM1,
PKIA, PKM, PLA2G10, PLA2G15, PLCB3, PLD4, PLEKHF1, PLEKHG2, PLEKHG3, PLEKHG5, PLIN2, PLIN3, PLK3, PLSCR1, PLTP, PLXNB1, PMEPA1, PNRC2, PORCN, POU2F1, POU2F3, POU3F1, POU5F1, PPCS, PPFIBP2,
PPIF, PPIL2, PPIP5K1, PPM1K, PPOX, PPP1R10, PPP1R14B, PPP1R14D, PPP1R15B, PPP1R16A, PPP1R3B, PPP1R9B, PPP2R5B, PPTC7, PRAF2, PRDX2, PRDX3, PRDX6, PRIMPOL, PRMT8, PROP1, PRPS1, PSAP, PSD, PSEN2,
PSMB3, PSMD13, PSRC1, PTCD3, PTCH1, PTDSS2, PTF1A, PTGER1, PTGER2, PTGES2, PTGFRN, PTGR2, PTPN12, PTTG1IP, PURA, PYGM, R3HDM1, RAB12, RAB18, RAB20, RAB30, RAB34, RAB38, RAB3IL1, RAB4B,
RAB8A, RABIF, RAC2, RAD23A, RAD9A, RAF1, RAI1, RARB, RARG, RASA4, RASGRP2, RASSF1, RAX, RB1CC1, RBBP5, RBBP7, RBM14, RBM41, RBPMS2, RCAN1, RCN1, RCOR2, RDH5, RDX, REEP3,
RERG, REST, RETSAT, RFX4, RGS14, RHBDD2, RHD, RHEBL1, RHOA, RHOF, RIF1, RIGI, RIN2, RIPK3, RLIM, RMND5B, RNASE4, RNASEH2A, RNASEH2B, RNASEL, RND2, RND3, RNF10, RNF135, RNF182,
RNF185, RNF2, RNF4, RNF44, RNF5, ROR1, RPA2, RPAP1, RPL17, RPL19, RPL23A, RPL36, RPL37A, RPL7A, RPP25, RPS10, RPS14, RPS26, RPS6KA3, RREB1, RSAD1, RTEL1, RTP4, RUNDC3A, RUSC2,
RUVBL2, RYBP, RYR2, S1PR2, SAA3P, SACM1L, SALL2, SALL4, SAMD4B, SAMM50, SARS1, SARS2, SATB1, SATB2, SBNO2, SCARA5, SCARB2, SCGB3A1, SCN1B, SCRT1, SDHA, SDHB, SDHC, SDHD, SEC61G,
SECISBP2, SELENOK, SEMA4B, SEMA4D, SEMA4G, SEPHS2, SERBP1, SERF2, SERTAD3, SESN2, SET, SETDB1, SF3B4, SFMBT2, SFRP1, SFTPD, SGK1, SGO1, SGPL1, SH2B1, SH2B3, SH3BP1, SHC4, SHF, SHISA2,
SHMT1, SHROOM3, SIRPA, SIRT3, SIVA1, SIX2, SIX3, SKOR1, SLC11A1, SLC12A4, SLC12A7, SLC12A9, SLC13A2, SLC15A1, SLC16A6, SLC19A2, SLC19A3, SLC20A1, SLC23A2, SLC25A1, SLC25A3, SLC25A36, SLC25A39, SLC25A4, SLC25A40,
SLC25A5, SLC26A2, SLC26A9, SLC27A2, SLC28A1, SLC29A1, SLC29A2, SLC2A3, SLC2A9, SLC30A3, SLC35F2, SLC37A2, SLC39A14, SLC39A4, SLC3A2, SLC41A1, SLC44A1, SLC44A2, SLC44A3, SLC44A4, SLC4A8, SLC4A9, SLC5A11, SLC68A1, SLC6A1,
SLC6A6, SLC6A7, SLC6A8, SLC7A3, SLC7A7, SLC7A9, SLC9A2, SLCO4A1, SLCO5A1, SLIT2, SMAD7, SMAP2, SMARCD2, SMC3, SMNDC1, SMS, SNAP23, SNCG, SNRNP200, SNX10, SNX11, SNX18, SOCS2, SOCS3, SORBS1,
SOS1, SOX13, SOX15, SOX2, SOX30, SOX7, SP3, SPAG7, SPARC, SPATS1, SPC24, SPC25, SPIC, SPINT1, SPIRE2, SPP1, SPPL3, SPRED1, SPRED2, SPRY2, SPRY4, SPSB4, SRC, SRD5A3, SREBF2,
SRMS, SRP14, ST8SIA1, STAC2, STARD5, STAT5A, STEAP3, STK11, STK35, STK38, STMN1, STMN2, STMN3, STRA8, STUB1, STYXL2, SULF1, SULF2, SULT4A1, SUMO2, SUMO3, SUN1, SUN2, SURF6, SUSD2,
SYNCRIP, SYNGR3, SYNGR4, TAAR2, TAB1, TAF8, TAGLN2, TAGLN3, TAL1, TBC1D10B, TBC1D13, TBC1D9, TBL1X, TBL1XR1, TBX10, TBX20, TBX3, TBXAS1, TBXT, TCAM1P, TCEA1, TCEA3, TCF15, TCF19, TCF3,
TCL1A, TCN2, TCP11, TDH, TDRD3, TESK1, TEX264, TFPI, TFRC, TGIF2, THBS2, THRA, THRAP3, TICAM1, TIMM22, TIMM8B, TIPARP, TJP2, TJP3, TK1, TLE2, TLE3, TLE5, TLE6, TLNRD1,
TLR3, TLX2, TM4SF5, TM7SF2, TMC6, TMC8, TMCO4, TMEFF1, TMEM11, TMEM131, TMEM135, TMEM143, TMEM145, TMEM14C, TMEM161B, TMEM177, TMEM37, TMEM38A, TMEM39A, TMEM60, TMEM70, TMOD3, TMX2, TNFAIP8, TNFRSF13C,
TNFSF13, TNIP1, TNNT3, TOB1, TOMM40L, TONSL, TP53, TPD52, TRAM2, TRAP1, TRAPPC5, TRH, TRIB3, TRIM25, TRIM34, TRIM46, TRIM62, TRIM7, TRIM8, TRPT1, TSC2, TSC22D4, TSEN34, TSPAN15, TSPAN17,
TSPAN9, TSSK3, TTC16, TTK, TTL, TTLL6, TTPA, TTYH3, TUBA3C, TUBB2B, TUBB3, TUFT1, TULP3, TWSG1, TXNDC12, TXNRD2, UBA3, UBC, UBE2B, UBE2C, UBE2T, UBOX5, UBXN2A, UCHL1, UCK1,
UCK2, UFD1, UFM1, UGT1A5, UHRF2, ULK1, UNC13A, UNC50, UPP1, UQCRC1, USP1, USP10, USP21, USP43, USP44, USP48, USP5, UTF1, UTP11, UTRN, VAT1, VCL, VDAC1, VEGFB, VEGFC,
VIM, VPS11, WASF3, WDFY3, WFDC2, WIZ, WNT11, WNT16, WNT8A, WRAP53, WSB2, WWOX, XRN2, YPEL2, YWHAG, ZBTB40, ZC3HAV1, ZCCHC7, ZFP28, ZFP3, ZFP36, ZFP36L1, ZFP42, ZFP57, ZFYVE28,
ZIC2, ZIC5, ZKSCAN5, ZMAT5, ZMYND12, ZMYND8, ZNF106, ZNF148, ZNF280C, ZNRD2
